Relations of Homo sapiens COMMD10 in MSigDB transcription factor motif sets, through Pathway Commons

COMMD10 has its expression controlled by HOXA4; IRF7; JUN; POU1F1; POU2F1; POU6F1; PRRX2; VSX1.